Set: Acute Myocardial Ischemia
Species: Homo sapiens
Database: Harmonizome dataset DisGeNET Gene-Disease Associations
Link: https://www.disgenet.org/browser/0/1/0/C0746731
Set type: disease
Association: gene-disease associations curated from genetic association studies
Measurement: genetic association by data aggregation from genome-wide association and other genetic association studies

Genes (29):
- VEGFA (vascular endothelial growth factor A)
- HMGB1 (high mobility group box 1)
- TNNI3 (troponin I3, cardiac type)
- PIK3CD (phosphatidylinositol-4,5-bisphosphate 3-kinase catalytic subunit delta)
- S100A6 (S100 calcium binding protein A6)
- PROC (protein C, inactivator of coagulation factors Va and VIIIa)
- PPARG (peroxisome proliferator activated receptor gamma)
- OLR1 (oxidized low density lipoprotein receptor 1)
- S1PR2 (sphingosine-1-phosphate receptor 2)
- TAC1 (tachykinin precursor 1)
- SPHK1 (sphingosine kinase 1)
- SERPINE1 (serpin family E member 1)
- MMP14 (matrix metallopeptidase 14)
- HIF1A (hypoxia inducible factor 1 subunit alpha)
- DNM1L (dynamin 1L)
- SLC6A6 (solute carrier family 6 member 6)
- FN1 (fibronectin 1)
- GH1 (growth hormone 1)
- S1PR3 (sphingosine-1-phosphate receptor 3)
- PIK3CB (phosphatidylinositol-4,5-bisphosphate 3-kinase catalytic subunit beta)
- AQP4 (aquaporin 4)
- PIK3CA (phosphatidylinositol-4,5-bisphosphate 3-kinase catalytic subunit alpha)
- PIK3CG (phosphatidylinositol-4,5-bisphosphate 3-kinase catalytic subunit gamma)
- CASP1 (caspase 1)
- HSPA12B (heat shock protein family A (Hsp70) member 12B)
- MTHFR (methylenetetrahydrofolate reductase)
- MFN1 (mitofusin 1)
- PPARA (peroxisome proliferator activated receptor alpha)
- PPARGC1A (PPARG coactivator 1 alpha)
